# cln3

Organism: Danio rerio
Source: FishEnrichr library GO Biological Process 2018
Set type: genes annotated to a Gene Ontology biological process

Genes (14):
- ankrd27 (ankyrin repeat domain 27 (VPS9 domain))
- ascc1 (activating signal cointegrator 1 complex subunit 1)
- cad (carbamoyl-phosphate synthetase 2, aspartate transcarbamylase, and dihydroorotase)
- cnr1 (cannabinoid receptor 1)
- elp3 (elongator acetyltransferase complex subunit 3)
- ephb3a (eph receptor B3a)
- rac1a (Rac family small GTPase 1a)
- rac1b (Rac family small GTPase 1b)
- rac1l (Rac family small GTPase 1, like)
- rbpms2a (RNA binding protein, mRNA processing factor 2a)
- rbpms2b (RNA binding protein, mRNA processing factor 2b)
- si:zfos-2326c3
- slitrk3a (SLIT and NTRK-like family, member 3a)
- slitrk3b (SLIT and NTRK-like family, member 3b)
